GO term: specification of posterior mesonephric tubule identity
Species: Rattus norvegicus
Database: Gene Ontology annotations
Description: The process in which the tubules of the posterior mesonephros acquire their identity.
Identifier: GO:0072169
Parent terms: is a specification of mesonephric tubule identity; part of posterior mesonephric tubule development
Aspect: biological process
Evidence codes: ISO sequence orthology; ISS sequence or structural similarity

Genes annotated directly (1):
- Osr1 (odd-skipped related transcription factor 1): involved in, ISS; ISO
